# cataract 16 multiple types

Organism: Mus musculus
Source: Alliance of Genome Resources disease annotations
Evidence codes: IEA electronic annotation; TAS traceable author statement

A cataract that has material basis in heterozygous or homozygous mutation in the CRYAB gene on chromosome 11q.

Associated genes (1):
- Cryab (crystallin, alpha B): implicated, TAS (Cryab<tm1.1Ady>) PMID:23872361 | implicated via orthology, IEA based on CRYAB (Hsa)

Identifier: DOID:0110250
Synonyms: CATARACT, CONGENITAL LAMELLAR; CTRCT16
Parent terms: is a autosomal dominant disease; is a autosomal recessive disease; is a cataract
